endosome fission
Gallus gallus, Gene Ontology annotations

The process by which early and late endosomes undergo budding and fission reactions that separate regions destined for lysosomal degradation from carriers to be recycled to the plasma membrane.

Identifier: GO:0140285
Parent terms: is a organelle fission
Aspect: biological process
Evidence codes: IBA biological aspect of ancestor; IEA electronic annotation

Genes annotated directly (2):
- TMCC1 (transmembrane and coiled-coil domain family 1): involved in, IBA; IEA
- WASHC5 (WASH complex subunit 5): involved in, IBA
